# protein trimerization (GO:0070206)

Organism: Rattus norvegicus
Source: miEAA, GO Annotations indirect mature

microRNAs (1):
rno-miR-195-5p
